EEG with changes in voltage
Homo sapiens, Human Phenotype Ontology gene annotations

EEG with abnormal amplitude.

Identifier: HP:0011201
Parent terms: is a EEG abnormality

Genes with this phenotype in their diseases (1):
- PAFAH1B1 (platelet activating factor acetylhydrolase 1b regulatory subunit 1): Lissencephaly due to LIS1 mutation (ORPHA:95232, occasional)
